Gene set: PMC10759702__F7
Species: Homo sapiens
Database: Harmonizome dataset PFOCR Pathway Figure Associations 2024
Description: Leukocyte differential gene expression prognostic value for high versus low seizure frequency in temporal lobe epilepsy (Pathway Figure Optical Character Recognition, )
Study: PMC10759702
Link: https://pfocr.wikipathways.org/figures/PMC10759702__F7.html
Set type: pathway
Association: protein-pathway associations extracted from figures in published literature
Measurement: association by literature curation

Genes (11):
- SP1 (Sp1 transcription factor)
- IL1B (interleukin 1 beta)
- TLR3 (toll like receptor 3)
- CEBPA (CCAAT enhancer binding protein alpha)
- CEBPB (CCAAT enhancer binding protein beta)
- NFKB1 (nuclear factor kappa B subunit 1)
- JUN (Jun proto-oncogene, AP-1 transcription factor subunit)
- IL6 (interleukin 6)
- STAT3 (signal transducer and activator of transcription 3)
- TNF (tumor necrosis factor)
- IFNG (interferon gamma)
